cellular response to osmotic stress (GO:0071470)
Homo sapiens, miEAA, GO Annotations indirect mature

microRNAs (166):
hsa-let-7c-3p hsa-let-7c-5p hsa-miR-1-3p hsa-miR-100-5p hsa-miR-101-3p hsa-miR-106a-3p hsa-miR-106b-5p hsa-miR-1185-5p hsa-miR-1224-5p hsa-miR-1227-3p hsa-miR-124-3p hsa-miR-1251-3p hsa-miR-1257 hsa-miR-125a-5p hsa-miR-1271-5p hsa-miR-1277-5p hsa-miR-128-3p hsa-miR-129-5p hsa-miR-1297 hsa-miR-1304-5p hsa-miR-130b-5p hsa-miR-144-3p hsa-miR-1468-3p hsa-miR-146a-3p hsa-miR-155-5p
hsa-miR-15a-5p hsa-miR-15b-5p hsa-miR-16-5p hsa-miR-17-5p hsa-miR-181a-5p hsa-miR-181b-5p hsa-miR-181c-5p hsa-miR-181d-5p hsa-miR-182-5p hsa-miR-190a-3p hsa-miR-192-5p hsa-miR-193a-5p hsa-miR-195-5p hsa-miR-196b-5p hsa-miR-199a-3p hsa-miR-199a-5p hsa-miR-199b-5p hsa-miR-19a-3p hsa-miR-19a-5p hsa-miR-19b-1-5p hsa-miR-19b-2-5p hsa-miR-19b-3p hsa-miR-202-5p hsa-miR-2052 hsa-miR-21-5p
hsa-miR-215-5p hsa-miR-216b-3p hsa-miR-218-5p hsa-miR-224-5p hsa-miR-25-3p hsa-miR-26a-5p hsa-miR-26b-5p hsa-miR-27a-3p hsa-miR-27b-3p hsa-miR-301a-5p hsa-miR-301b-5p hsa-miR-30a-5p hsa-miR-30b-5p hsa-miR-30c-5p hsa-miR-30d-5p hsa-miR-30e-5p hsa-miR-3115 hsa-miR-3163 hsa-miR-3188 hsa-miR-3191-5p hsa-miR-32-5p hsa-miR-335-5p hsa-miR-337-3p hsa-miR-342-3p hsa-miR-3605-5p
hsa-miR-3617-5p hsa-miR-3622b-5p hsa-miR-363-3p hsa-miR-367-3p hsa-miR-3679-5p hsa-miR-373-3p hsa-miR-3915 hsa-miR-3921 hsa-miR-410-3p hsa-miR-421 hsa-miR-424-5p hsa-miR-4262 hsa-miR-4272 hsa-miR-4282 hsa-miR-4304 hsa-miR-4325 hsa-miR-4326 hsa-miR-433-5p hsa-miR-4427 hsa-miR-4440 hsa-miR-4465 hsa-miR-4496 hsa-miR-4512 hsa-miR-4524a-5p hsa-miR-4524b-5p
hsa-miR-454-3p hsa-miR-455-5p hsa-miR-4642 hsa-miR-4653-5p hsa-miR-4659a-3p hsa-miR-4659b-3p hsa-miR-4670-3p hsa-miR-4680-3p hsa-miR-4689 hsa-miR-4797-5p hsa-miR-496 hsa-miR-497-5p hsa-miR-4999-3p hsa-miR-5011-5p hsa-miR-503-5p hsa-miR-505-3p hsa-miR-505-5p hsa-miR-5187-3p hsa-miR-520c-3p hsa-miR-543 hsa-miR-545-3p hsa-miR-548a-3p hsa-miR-548ar-3p hsa-miR-548at-5p hsa-miR-548az-3p
hsa-miR-548e-3p hsa-miR-548f-3p hsa-miR-548l hsa-miR-548n hsa-miR-548p hsa-miR-5571-5p hsa-miR-5582-3p hsa-miR-5585-5p hsa-miR-5680 hsa-miR-579-3p hsa-miR-596 hsa-miR-615-3p hsa-miR-624-3p hsa-miR-629-3p hsa-miR-641 hsa-miR-646 hsa-miR-6504-3p hsa-miR-6508-5p hsa-miR-651-5p hsa-miR-6513-3p hsa-miR-653-3p hsa-miR-664b-3p hsa-miR-6776-3p hsa-miR-6838-5p hsa-miR-6858-5p
hsa-miR-6875-3p hsa-miR-6885-3p hsa-miR-7159-5p hsa-miR-744-5p hsa-miR-7703 hsa-miR-7844-5p hsa-miR-8066 hsa-miR-8067 hsa-miR-9-5p hsa-miR-92a-3p hsa-miR-92b-3p hsa-miR-93-5p hsa-miR-95-5p hsa-miR-96-5p hsa-miR-99a-5p hsa-miR-99b-5p
